Phenotype: Popliteal pterygium
Species: Homo sapiens
Database: Human Phenotype Ontology gene annotations
Description: A pterygium (or pterygia) occurring in the popliteal region (the back of the knee).
Identifier: HP:0009756
Parent terms: is a Pterygium

Genes with this phenotype in their diseases (8):
- GPC6 (glypican 6): autosomal recessive omodysplasia (OMIM:258315)
- MYH3 (myosin heavy chain 3): contractures, pterygia, and spondylocarpotarsal fusion syndrome 1A (OMIM:178110, 5/9); Autosomal recessive multiple pterygium syndrome (ORPHA:2990, very frequent)
- CHUK (component of inhibitor of nuclear factor kappa B kinase complex): Bartsocas-Papas syndrome 2 (OMIM:619339, 1/1)
- IRF6 (interferon regulatory factor 6): autosomal dominant popliteal pterygium syndrome (OMIM:119500, 3/6); Autosomal dominant popliteal pterygium syndrome (ORPHA:1300, frequent)
- CHRNG (cholinergic receptor nicotinic gamma subunit): autosomal recessive multiple pterygium syndrome (OMIM:265000); Autosomal recessive multiple pterygium syndrome (ORPHA:2990, very frequent)
- RIPK4 (receptor interacting serine/threonine kinase 4): Bartsocas-Papas syndrome 1 (OMIM:263650, 5/5); Bartsocas-Papas syndrome (ORPHA:1234, very frequent)
- PITX1 (paired like homeodomain 1): clubfoot (OMIM:119800, 1/3)
- BHLHA9 (basic helix-loop-helix family member a9): Tibial aplasia-ectrodactyly syndrome (ORPHA:3329, occasional)
